Organism: Mus musculus
Source: Gene Ontology annotations
Aspect: biological process
Evidence codes: IEA electronic annotation; ISO sequence orthology; ISS sequence or structural similarity

Genes annotated directly (1):
- Ch25h (cholesterol 25-hydroxylase): involved in, ISS; IEA; ISO

GO term: negative regulation of fusion of virus membrane with host plasma membrane
Any process that stops, prevents or reduces the frequency, rate or extent of fusion of virus membrane with host plasma membrane.
Identifier: GO:1903914
Synonyms: down regulation of fusion of virus membrane with host plasma membrane; down regulation of viral envelope fusion with host cell membrane; down regulation of viral envelope fusion with host membrane; down regulation of viral envelope fusion with host plasma membrane; down regulation of viral penetration via membrane fusion; down-regulation of fusion of virus membrane with host plasma membrane
Parent terms: is a negative regulation of viral process; is a negative regulation of cellular component organization; is a regulation of fusion of virus membrane with host plasma membrane
Regulates: negatively regulates fusion of virus membrane with host plasma membrane; negatively regulates symbiont entry into host cell
